GO Biological Process Annotations 2025
Organism: Homo sapiens
Source: Harmonizome
curated annotations of genes with biological processes

protein O-linked fucosylation: B3GLCT, POFUT1, POFUT2
  The process of transferring a fucosyl group to a serine or threonine residues in a protein acceptor molecule, to form an O-linked protein-sugar linkage. (Gene Ontology, GO_0036066)
cellular response to folic acid: FOLR2
protein demalonylation: SIRT5
  The removal of a malonyl group (CO-CH2-CO), from an amino acid residue within a protein or peptide. (Gene Ontology, GO_0036046)
membrane raft distribution: CD2, NAXE, PTPRC, SPNS1, TIRAP, YJEFN3
  The process that establishes the spatial arrangement of membrane rafts within a cellular membrane. (Gene Ontology, GO_0031580)
pyrimidine deoxyribonucleoside biosynthetic process: DHFR2, DTYMK, TK1
  The chemical reactions and pathways resulting in the formation of any one of a family of organic molecules consisting of a pyrimidine base covalently bonded to a sugar deoxyribose (a deoxyribonucleoside). (Gene Ontology, GO_0046126)
cartilage homeostasis: COMP, SLC39A8
  A tissue homeostatic process involved in the maintenance of an internal equilibrium within cartilage, including control of cellular proliferation and death and control of metabolic function. (Gene Ontology, GO_1990079)
primitive erythrocyte differentiation: HSCB, VEGFA
  Erythrocyte differentiation which occurs as part of the process of primitive hemopoiesis. (Gene Ontology, GO_0060319)
riboflavin transport: ABCG2, SLC52A1, SLC52A2, SLC52A3
  The directed movement of riboflavin into, out of or within a cell, or between cells, by means of some agent such as a transporter or pore. Riboflavin (vitamin B2) is a water-soluble B-complex vitamin, converted in the cell to FMN and FAD, cofactors required for the function of flavoproteins. (Gene Ontology, GO_0032218)
maintenance of epithelial cell apical/basal polarity: ANK1, CRB2, PDCD6IP, NHERF1, WDR1
  The maintenance of the apicobasal polarity of an epithelial cell. (Gene Ontology, GO_0045199)
metanephric glomerular mesangial cell differentiation: CD34, PDGFB
  The process in which relatively unspecialized cells acquire specialized structural and/or functional features that characterize the glomerular mesangial cells of the metanephros as it progresses from its formation to the mature state. (Gene Ontology, GO_0072254)
intracellular ammonium homeostasis: GLUL
regulation of gamma-aminobutyric acid secretion: TRH
  Any process that modulates the frequency, rate or extent of the regulated release of gamma-aminobutyric acid. (Gene Ontology, GO_0014052)
regulation of ERBB3 signaling pathway: RTN4
regulation of cardioblast proliferation: HAND2, LONP1
  Any process that modulates the frequency, rate or extent of cardioblast proliferation. A cardioblast is a cardiac precursor cell. It is a cell that has been committed to a cardiac fate, but will undergo more cell division rather than terminally differentiating. (Gene Ontology, GO_0003264)
cardiac atrium formation: BMP2, MESP1
  The developmental process pertaining to the initial formation of a cardiac atrium from unspecified parts. A cardiac atrium receives blood from a vein and pumps it to a cardiac ventricle. (Gene Ontology, GO_0003210)
caveolin-mediated endocytosis: CAV1, MAPK1, MAPK3, MLC1, PACSIN2
  An endocytosis process that begins when material is taken up into plasma membrane caveolae, which then pinch off to form endocytic caveolar carriers. (Gene Ontology, GO_0072584)
protein linear polyubiquitination: RBCK1, RNF31, SHARPIN
  A protein ubiquitination process in which a linear polymer of ubiquitin, formed by the amino-terminal methionine (M1) of one ubiquitin molecule and by the carboxy-terminal glycine (G76) of the next, is added to a protein. (Gene Ontology, GO_0097039)
triglyceride transport: APOH, CD36, CETP, MTTP
  The directed movement of triglyceride into, out of or within a cell, or between cells, by means of some agent such as a transporter or pore. Triglycerides are important components of plant oils, animal fats and animal plasma lipoproteins. (Gene Ontology, GO_0034197)
muscle cell fate specification: MYL2
  The process in which a cell becomes capable of differentiating autonomously into a muscle cell in an environment that is neutral with respect to the developmental pathway; upon specification, the cell fate can be reversed. (Gene Ontology, GO_0042694)
MHC protein complex assembly: HLA-DMB, TAPBP
  The aggregation, arrangement and bonding together of a set of components to form an MHC protein complex. (Gene Ontology, GO_0002396)
regulation of blood microparticle formation: TNF
  Any process that modulates the frequency, rate or extent of blood microparticle formation. (Gene Ontology, GO_2000332)
positive regulation of hepatocyte proliferation: HPN, MDK, PTN, RTN4, XBP1
  Any process that activates or increases the frequency, rate or extent of hepatocyte proliferation. (Gene Ontology, GO_2000347)
aldosterone biosynthetic process: CACNA1H, CYP11B1, CYP11B2
  The chemical reactions and pathways resulting in the formation of aldosterone, a corticosteroid hormone that is produced by the zona glomerulosa of the adrenal cortex and regulates salt (sodium and potassium) and water balance. (Gene Ontology, GO_0032342)
striated muscle hypertrophy: CSRP3, HTR2B, MYOC, RYR2, TCAP, TTR
  The enlargement or overgrowth of all or part of an organ due to an increase in size of muscle cells without cell division. In the case of striated muscle, this happens due to the additional synthesis of sarcomeric proteins and assembly of myofibrils. (Gene Ontology, GO_0014897)
inositol trisphosphate biosynthetic process: SYCP2
  The chemical reactions and pathways resulting in the formation of inositol trisphosphate, 1,2,3,4,5,6-cyclohexanehexol, with three phosphate groups attached. (Gene Ontology, GO_0032959)
water-soluble vitamin catabolic process: PM20D2, ST20-MTHFS
embryonic viscerocranium morphogenesis: LHX1, MTHFD1, MTHFD1L, NIPBL, TBX1
  The process in which the anatomical structures of the viscerocranium are generated and organized during the embryonic phase. The viscerocranium is the part of the skull comprising the facial bones. (Gene Ontology, GO_0048703)
DNA strand invasion: HID1, RAD51, RAD51D, XRCC2
telencephalon cell migration: EFHC1, FGF13, FOXB1, HTR6, LRRK2, PEX13
  The orderly movement of a cell from one site to another at least one of which is located in the telencephalon. (Gene Ontology, GO_0022029)
regulation of dendritic cell dendrite assembly: CCL19, CCL21, CCR7
  Any process that modulates the frequency, rate or extent of dendritic cell dendrite assembly. (Gene Ontology, GO_2000547)
